# ZNF547 (zinc finger protein 547)

Organism: Homo sapiens
Source: ChEA3 tissue library, upper GI
Content: genes co-expressed with the factor in samples of this tissue

Co-expressed genes (300):
RP11-364B14.3, RP6-159A1.2, ANKRD26P3, CATSPERQ, GAPDHP64, ACTL6B, KCNA3, SNRPGP15, RP11-766F14.2, SNAPC3, ZSWIM5, RP11-366L18.1, TTC9B, SLC10A4, IAPP, MPP3, RP11-163O19.16, RP6-218J18.2, PRH1-PRR4, WEE1, PRTG, RP11-133K1.1, RP11-505K1.1, KATNBL1P2, RP11-267M23.7,
HORMAD2, AC009313.2, DPPA2, UCMA, DRD4, PYY, UBE2FP3, GAD1, IFNW1, HEATR4, RIMS3, AC092155.1, PCDHA12, CFAP20, SLC22A8, UBE3AP2, MUC12, GLULP5, RILP, TMSB10, XKR4, KCNQ5, CALB1, ASTN1, RP11-460I13.6,
AACSP1, MLC1, PNMA1, POLG2, RPL23AP19, AC007325.2, TMEM255A, ZNF749, FGF20, KCNH8, TCEAL7, LGALS14, PARD6A, CTD-2562G15.2, PDE6G, TCEAL5, SYT1, NMNAT2, DIABLO, RAB32, AC002398.9, GVQW1, RP11-680E19.1, EEF1B2P7, CLEC18B,
NKIRAS1, PACRGL, TEKT2, ANKRD53, GABARAP, EXOSC5, RNF5, ATPAF2, HPS5, CALM1P1, CTC-454I21.3, CCNJ, PCDHA1, GFOD2, TCF7L2, BCAP29, QRICH2, PNMA8B, ITGB1BP1, CEP170, WDCP, CTD-2616J11.11, CALM1, RP11-104G3.7, AC083899.1,
MON1B, THAP3, CXXC1, TP53I11, APC2, ZNF627, DOC2B, KLC3, GNG3, MITD1, GUCY1A2, KLHL26, EPS15L1, SOD1, USP36, MRPL55, CHRM5, ABCG5, TAGLN3, RTL8B, RNF139, ZFP2, HMGB1P37, OR1N2, ATP2B3,
CRACD, SOCS5P2, PLD2, RP11-158I3.1, SUCNR1, SNRPN, C16orf78, RPL21P71, RHEBP1, TEAD3, ANGPT2, IAH1, CHRNB1, ZDHHC11B, YPEL4, RP11-2H8.4, WSCD2, METTL18, RPL7P24, OGFOD3, TNNI3, LRRC72, GPKOW, GDPD4, C12orf76,
CHEK2P2, RP11-299H22.3, VPS29, RPL24P7, IRF7, ACTL11P, TMEM9B, KNDC1, KHDRBS2, RP4-535B20.2, ANXA2R, GREB1, STMN4, RPL13AP5, FANCE, COL22A1, MLLT11, CD9, SCHIP1, TMEM8B, DOK4, UCHL1, FAM167B, CASQ1, ARMC1,
FZD10, LRRD1, PPY, DCBLD1, OSBP, RPL23AP49, GLDN, HGD, RANGRF, CHRNA3, ABHD8, MROH9, DBNDD1, CHRNB4, KIAA0319, ZNF30, HS6ST3, PRDM14, FLRT1, TMEM50B, AGPAT4, CFL1, RP11-864G5.1, ATP6V1G1, PSMC2,
TYR, NT5DC1, SPIRE2, PMS2P5, NUBP2, APLN, BMP8B, NFE2L2, ARL8B, UQCC6, BTNL9, AC005300.5, PIK3CD, RPS20P21, PDHB, NDUFB2, PPIG, PEMT, TMEM256-PLSCR3, RP11-667M19.9, SHANK2, TOMM20L, SULT4A1, NFU1, PLCB1,
WNT9A, CXXC4, RPP25L, CAMKV, KBTBD7, ADAMTS13, FZD3, RP11-934B9.3, ZNF10, CDH24, MIF, PHOX2B, ASXL3, NPRL3, PLXNA4, ZPLD1, PIGG, ZFYVE19, DALRD3, ABI3, MYLIP, TMEM208, NPM1P50, TUBA4B, DAZAP2,
MTHFD2L, NUP62CL, LEFTY2, ASH2L, AC008565.1, CA4, MACIR, ZNF285, PRXL2A, TRAPPC4, PTPRVP, KRT17P7, FLOT2, CBL, MOB4, SOX12, TMPRSS5, TRIM36, DLL3, MON1A, ELAVL4, TRIM27, TRIM60, STAP1, LHFPL3,
MMGT1, COG2, AAGAB, TNRC18P2, RP11-631M21.7, RPL23AP82, BSDC1, LCN10, SLC35G2, KIDINS220, SFXN4, UBA52, RP11-411B10.4, FAM163A, SRPK3, NDFIP1, SLC12A3, SEM1, LRRC14, AC009060.2, APOBEC4, HSH2D, NPDC1, CCER2, RSPRY1
